46,XY sex reversal 1
Danio rerio, Alliance of Genome Resources disease annotations

A 46 XY sex reversal characterized by an XY karyotype, phenotypically female genitalia and failure to develop secondary sexual characteristics at puberty including menstruation that has material basis in hemizygous mutation in SRY on chromosome Yp11.2.

Identifier: DOID:0111778
Synonyms: 46,XY gonadal dysgenesis, complete, SRY-related; 46,XY sex reversal, SRY-related; Gonadal Dysgenesis, Xy Female Type; SRXY1
Parent terms: is a Y-linked monogenic disease; is a 46,XY complete gonadal dysgenesis; is a Ovotesticular Disorders of Sex Development
Evidence codes: IEA electronic annotation

Associated genes (1):
- sox32 (SRY-box transcription factor 32): implicated via orthology, IEA based on SRY (Hsa)
